# kyphomelic dysplasia, Itai-Ikegawa type

Organism: Danio rerio
Source: Alliance of Genome Resources disease annotations
Evidence codes: IEA electronic annotation

A bone development disease characterized by small thorax, bent long bones, short stature, and common facial dysmorphisms that has material basis in heterozygous mutation in the KIF5B gene on chromosome 10p11.

Associated genes (2):
- kif5ba (kinesin family member 5B, a): implicated via orthology, IEA based on KIF5B (Hsa)
- kif5bb (kinesin family member 5B, b): implicated via orthology, IEA based on KIF5B (Hsa)

Identifier: DOID:0070799
Synonyms: KDII
Parent terms: is a autosomal dominant disease; is a bone development disease; is a Craniofacial Abnormalities
